# GYS2

Organism: Homo sapiens
Source: miEAA, miRTarBase mature

microRNAs (8):
hsa-miR-6794-3p, hsa-miR-6875-3p, hsa-miR-4436b-5p, hsa-miR-4423-3p, hsa-let-7b-5p, hsa-miR-6509-3p, hsa-miR-4659b-3p, hsa-miR-4659a-3p
